# cytoplasmic dynein complex (GO:0005868)

Organism: Caenorhabditis elegans
Source: WormEnrichr library GO Cellular Component 2018
Set type: genes annotated to a Gene Ontology cellular component

Genes (12):
- dyrb-1 (Dynein light chain roadblock)
- dyci-1 (WD_REPEATS_REGION domain-containing protein)
- dlc-3 (Dynein light chain)
- dhc-1 (Dynein heavy chain, cytoplasmic)
- dlc-4 (Dynein light chain)
- dli-1 (Dynein light intermediate chain)
- dlc-2 (putative dynein light chain 2, cytoplasmic)
- xbx-1 (Cytoplasmic dynein 2 light intermediate chain 1)
- che-3 (Cytoplasmic dynein 2 heavy chain 1)
- dlc-5 (Dynein light chain)
- dlc-1 (Dynein light chain 1, cytoplasmic)
- lis-1 (Lissencephaly-1 homolog)
